IFNA16
Homo sapiens, Harmonizome dataset Pathway Commons Protein-Protein Interactions

interferon, alpha 16.  (NCBI Entrez Gene Database, 3449)

Link: http://www.ncbi.nlm.nih.gov/gene/3449
Set type: interacting protein
Association: protein-protein associations from low-throughput or high-throughput protein-protein interaction data
Measurement: association by data aggregation

Genes (11):
- APP (amyloid beta precursor protein)
- IFNAR1 (interferon alpha and beta receptor subunit 1)
- JAK1 (Janus kinase 1)
- PARP2 (poly(ADP-ribose) polymerase 2)
- PTPN1 (protein tyrosine phosphatase non-receptor type 1)
- PTPN11 (protein tyrosine phosphatase non-receptor type 11)
- PTPN6 (protein tyrosine phosphatase non-receptor type 6)
- SOCS1 (suppressor of cytokine signaling 1)
- SOCS3 (suppressor of cytokine signaling 3)
- STAT1 (signal transducer and activator of transcription 1)
- TYK2 (tyrosine kinase 2)
